Kinase: MAP2K6 (mitogen-activated protein kinase kinase 6)
Species: Homo sapiens
Database: KEA3, PhosphoSitePlus 2021 library
Content: substrates from PhosphoSitePlus

Substrates (6):
- PAK6 (p21 (RAC1) activated kinase 6)
- MAP2K6 (mitogen-activated protein kinase kinase 6)
- MAPK12 (mitogen-activated protein kinase 12)
- HSF4 (heat shock transcription factor 4)
- MAPK14 (mitogen-activated protein kinase 14)
- MAPK13 (mitogen-activated protein kinase 13)
